Organism: Homo sapiens
Source: Harmonizome dataset DisGeNET Gene-Disease Associations
Set type: disease
Association: gene-disease associations curated from genetic association studies
Measurement: genetic association by data aggregation from genome-wide association and other genetic association studies

Genes (10):
- ABCA3 (ATP binding cassette subfamily A member 3)
- ADGRF5 (adhesion G protein-coupled receptor F5)
- CEL (carboxyl ester lipase)
- PARP9 (poly(ADP-ribose) polymerase family member 9)
- PRPH2 (peripherin 2)
- SFTPC (surfactant protein C)
- SFTPD (surfactant protein D)
- SLC27A5 (solute carrier family 27 member 5)
- TGFB1 (transforming growth factor beta 1)
- TST (thiosulfate sulfurtransferase)

Gene list: Surfactant Dysfunction
Link: https://www.disgenet.org/browser/0/1/0/C3711368
